# establishment of left/right asymmetry

Organism: Canis lupus familiaris
Source: Gene Ontology annotations
Aspect: biological process
Evidence codes: IEA electronic annotation

The initial formation of the type asymmetry in an organism's body plan or part of an organism with respect to the left and right halves.

Genes annotated directly (2):
- CFAP52 (cilia and flagella associated protein 52): involved in, IEA
- ENKUR (enkurin, TRPC channel interacting protein): involved in, IEA

Identifier: GO:0061966
Parent terms: is a determination of left/right symmetry
